Organism: Homo sapiens
Source: Enrichr library Elsevier Pathway Collection
Set type: genes taking part in a curated pathway
Resource: http://www.transgene.ru/disease-pathways/

Genes (51):
- APAF1 (apoptotic peptidase activating factor 1)
- BAX (BCL2 associated X, apoptosis regulator)
- BCL2 (BCL2 apoptosis regulator)
- BID (BH3 interacting domain death agonist)
- BIRC2 (baculoviral IAP repeat containing 2)
- BIRC3 (baculoviral IAP repeat containing 3)
- BIRC5 (baculoviral IAP repeat containing 5)
- CASP10 (caspase 10)
- CASP2 (caspase 2)
- CASP3 (caspase 3)
- CASP8 (caspase 8)
- CASP8AP2 (caspase 8 associated protein 2)
- CASP9 (caspase 9)
- CFLAR (CASP8 and FADD like apoptosis regulator)
- CRADD (CARD and death domain containing adaptor protein)
- CYCS (cytochrome c, somatic)
- DAPK1 (death associated protein kinase 1)
- DAXX (death domain associated protein)
- FADD (Fas associated via death domain)
- FAF1 (Fas associated factor 1)
- FAS (Fas cell surface death receptor)
- FASLG (Fas ligand)
- HPV16-E6
- IKBKB (inhibitor of nuclear factor kappa B kinase subunit beta)
- MAP2K4 (mitogen-activated protein kinase kinase 4)
- MAP2K7 (mitogen-activated protein kinase kinase 7)
- MAP3K5 (mitogen-activated protein kinase kinase kinase 5)
- MAP3K7 (mitogen-activated protein kinase kinase kinase 7)
- MAPK10 (mitogen-activated protein kinase 10)
- MAPK8 (mitogen-activated protein kinase 8)
- MAPK9 (mitogen-activated protein kinase 9)
- NFKB1 (nuclear factor kappa B subunit 1)
- NFKBIA (NFKB inhibitor alpha)
- NGF (nerve growth factor)
- NGFR (nerve growth factor receptor)
- REL (REL proto-oncogene, NF-kB subunit)
- RIPK1 (receptor interacting serine/threonine kinase 1)
- TNF (tumor necrosis factor)
- TNFRSF10A (TNF receptor superfamily member 10a)
- TNFRSF10B (TNF receptor superfamily member 10b)
- TNFRSF10C (TNF receptor superfamily member 10c)
- TNFRSF10D (TNF receptor superfamily member 10d)
- TNFRSF1A (TNF receptor superfamily member 1A)
- TNFRSF21 (TNF receptor superfamily member 21)
- TNFRSF25 (TNF receptor superfamily member 25)
- TNFSF10 (TNF superfamily member 10)
- TNFSF12 (TNF superfamily member 12)
- TNFSF15 (TNF superfamily member 15)
- TRADD (TNFRSF1A associated via death domain)
- TRAF2 (TNF receptor associated factor 2)
- XIAP (X-linked inhibitor of apoptosis)

Gene set: Apoptosis Block by Death Receptor Signaling in Cancer
